tetrahydrobiopterin biosynthetic process
Drosophila melanogaster, Gene Ontology annotations

The chemical reactions and pathways resulting in the formation of tetrahydrobiopterin, the reduced form of biopterin (2-amino-4-hydroxy-6-(1,2-dihydroxypropyl)-pteridine). It functions as a hydroxylation coenzyme, e.g. in the conversion of phenylalanine to tyrosine.

Identifier: GO:0006729
Synonyms: 5,6,7,8-tetrahydrobiopterin biosynthetic process; tetrahydrobiopterin anabolism; tetrahydrobiopterin biosynthesis; tetrahydrobiopterin formation; tetrahydrobiopterin synthesis
Parent terms: is a diol biosynthetic process; is a pteridine-containing compound biosynthetic process; is a tetrahydrobiopterin metabolic process
Aspect: biological process
Evidence codes: IBA biological aspect of ancestor; IDA direct assay; IEA electronic annotation; TAS traceable author statement

Genes annotated directly (6):
- CG12116 (uncharacterized protein): involved in, IBA
- Dhpr (Dihydropteridine reductase): involved in, IBA
- Pcd (pterin-4a-carbinolamine dehydratase): involved in, TAS PMID:9774744; IEA
- pr (purple): involved in, IEA; IBA
- Pu (Punch): involved in, IDA PMID:3080426; IBA; IEA
- Sptr (Sepiapterin reductase): involved in, IEA; IBA
